Organism: Danio rerio
Source: Alliance of Genome Resources disease annotations
Evidence codes: IEA electronic annotation

Associated genes (1):
- atp8a2 (ATPase phospholipid transporting 8A2): implicated via orthology, IEA based on ATP8A2 (Hsa)

Disease: cerebellar ataxia, impaired intellectual development, and dysequilibrium syndrome 4
A cerebellar ataxia, impaired intellectual development, and dysequilibrium syndrome that has material basis in homozygous or compound heterozygous mutation in the ATP8A2 gene on chromosome 13q12.13.
Identifier: DOID:0070559
Synonyms: ATP8A2-RELATED CONDITION; CAMRQ4; CAMRQ syndrome 4; cerebellar ataxia and mental retardation with or without quadrupedal locomotion 4; CEREBELLAR ATAXIA, INTELLECTUAL DISABILITY, AND DYSEQUILIBRIUM SYNDROME 4; cerebellar ataxia, mental retardation, and disequilibrium syndrome 4
Parent terms: is a cerebellar ataxia, impaired intellectual development, and dysequilibrium syndrome
